mitophagy
Homo sapiens, Harmonizome dataset GO Biological Process Annotations 2023

Link: http://amigo.geneontology.org/amigo/term/GO_0000423
Set type: biological process
Association: gene-biological process associations from curated gene annotations
Measurement: association by literature curation

Genes (17):
ATG4B, PRKN, PINK1, SQSTM1, BECN1, ATG4D, TAFAZZIN, LRBA, SPATA33, MAP1LC3B, AMBRA1, PHB2, ATG13, ARFIP2, OGT, ATG14, RIMOC1
